Organism: Danio rerio
Source: Alliance of Genome Resources curated wild-type expression
Aspect: zebrafish anatomy

Genes expressed here (33):
- mef2ca (myocyte enhancer factor 2ca): (Pharyngula:Prim-15, RNA in situ) PMID:21466801
- fgf8a (fibroblast growth factor 8a): (Pharyngula:Prim-25, RNA in situ) PMID:10603341
- hand2 (heart and neural crest derivatives expressed 2): (Pharyngula:Prim-25, RNA in situ) PMID:23441045
- ndrg4 (NDRG family member 4): (Pharyngula:Prim-15, RNA in situ) PMID:18407257; (Pharyngula:Prim-25, RNA in situ) PMID:18407257
- tln1 (talin 1): (Pharyngula:Prim-25, RNA in situ) PMID:30635353
- crip2 (cysteine rich protein 2): (Pharyngula:Prim-25, RNA in situ) PMID:24823359
- myh7 (myosin heavy chain 7): (Pharyngula:Prim-5, RNA in situ) PMID:25907554; (Pharyngula:Prim-5, RNA in situ) PMID:34768802; 38 more
- nkx2-5 (NK2 homeobox 5): (Pharyngula:Prim-5, RNA in situ) PMID:10357891
- tbx18 (T-box transcription factor 18): (Pharyngula:Prim-25, RNA in situ) PMID:12175500
- tgfb3 (transforming growth factor, beta 3): (Pharyngula:Prim-5, RNA in situ) PMID:21623370
- tbx5b (T-box transcription factor 5b): (Pharyngula:Prim-25, RNA in situ) PMID:19925885
- itga5 (integrin subunit alpha 5): (Pharyngula:Prim-25, RNA in situ) PMID:30635353
- wwox (WW domain containing oxidoreductase): (Pharyngula:Prim-5, RNA in situ) PMID:25649963; (Pharyngula:Prim-25, RNA in situ) PMID:25649963
- apbb1ip (amyloid beta precursor protein binding family B member 1 interacting protein): (Pharyngula:Prim-25, RNA in situ) PMID:30635353
- iqgap2 (IQ motif containing GTPase activating protein 2): (Pharyngula:Prim-25, RNA in situ) PMID:36574072
- myl7 (myosin, light chain 7, regulatory): (Pharyngula:Prim-15, RNA in situ) PMID:20215401; (Pharyngula:Prim-5, RNA in situ) PMID:24705121; 10 more
- vclb (vinculin b): (Pharyngula:Prim-25, RNA in situ) PMID:30635353
- tgfb2 (transforming growth factor, beta 2): (Pharyngula:Prim-5, RNA in situ) PMID:21623370
- itgb1b (integrin subunit beta 1b): (Pharyngula:Prim-25, RNA in situ) PMID:30635353
- camk2b2 (calcium/calmodulin dependent protein kinase II beta 2): (Pharyngula:Prim-25, RNA in situ) PMID:19345202
- bmp10l (bone morphogenetic protein 10, like): (Pharyngula:Prim-25, RNA in situ) PMID:23863480
- bmp10 (bone morphogenetic protein 10): (Pharyngula:Prim-25, RNA in situ) PMID:23863480
- bmp4 (bone morphogenetic protein 4): (Pharyngula:Prim-25, RNA in situ) PMID:19924233
- mef2cb (myocyte enhancer factor 2cb): (Pharyngula:Prim-15, RNA in situ) PMID:21466801
- nppa (natriuretic peptide A): (Pharyngula:Prim-5, RNA in situ) PMID:19506109; (Pharyngula:Prim-25, RNA in situ) PMID:23441045
- cited4b (Cbp/p300 interacting transactivator with ED-rich tail 4b): (Pharyngula:Prim-5, RNA in situ) PMID:23789100
- actc1b (actin alpha cardiac muscle 1b): (Pharyngula:Prim-25, immunohistochemistry) PMID:18765789
- cdh2 (cadherin 2, type 1, N-cadherin (neuronal)): (Pharyngula:Prim-25, immunohistochemistry) PMID:16719917
- tbx5a (T-box transcription factor 5a): (Pharyngula:Prim-25, RNA in situ) PMID:19925885
- slc6a6b (solute carrier family 6 member 6b): (Pharyngula:Prim-15, RNA in situ) PMID:18407297; (Pharyngula:Prim-5, RNA in situ) PMID:18407297; 1 more
- tnnc1a (troponin C type 1a (slow)): (Pharyngula:Prim-5, RNA in situ) PMID:20925115
- alcama (activated leukocyte cell adhesion molecule a): (Pharyngula:Prim-25, immunohistochemistry) PMID:10357891
- fosl2 (FOS like 2, AP-1 transcription factor subunit): (Pharyngula:Prim-5, RNA in situ) PMID:26732840; (Pharyngula:Prim-25, RNA in situ) PMID:26732840

Structure: presumptive cardiac ventricle heart tube
Multi-tissue structure that is part of the heart tube and will become the cardiac ventricle.
Identifier: ZFA:0001719
Parent terms: is a anatomical entity; is a multi-tissue structure; part of heart tube
